Organism: Homo sapiens
Source: Harmonizome dataset Sanger Dependency Map Cancer Cell Line Proteomics
Set type: cell line
Association: gene-cell line associations by differential expression of genes across cell lines
Measurement: protein expression by mass spectrometry

Higher abundance (100):
FAM3C, C2CD5, TFAP2A, CPD, GDPD1, OCLN, TNFRSF10B, TSC2, CD47, TRAFD1, TPD52L2, GOLM1, TAF10, REEP3, TNFRSF10A, RBMS2, SLIT1, MORF4L1, NFYB, SCEL, LOC101929615, SDAD1, PDZD11, PALM2AKAP2, RBM5,
LAMTOR1, S100A13, AREG, LMO7, NAPSA, GGA2, CNNM3, MYL6, HECTD1, SLC38A1, CD9, ARL6IP5, PCBD2, SIPA1, EVPL, CDC42BPB, RALBP1, C1orf116, TRIP11, TTTY16, PTTG1IP, CRTC2, FAS, RAB11FIP1, ITCH,
SVIL, OAS3, SMPDL3B, ISG15, ASAH1, ADGRE5, GPRC5A, CUTC, CHMP2B, SASS6, CGN, TJP1, FCHSD2, TJP2, CEP41, NPC2, RNF31, FCHO2, TEX264, PDLIM2, CD46, DPP9, ANKH, ARMC6, HACD3,
ZNF185, IFT122, MANF, FOSL2, TIMM9, VARS2, LIN7C, LAMTOR5, LOC105373020, REEP5, RAB27B, CD2AP, RPP30, DSG2, FN1, SQSTM1, LDLR, CLTB, TSR1, CSTB, RAF1, CDNF, ITGA2, FDFT1, LRRC7

Lower abundance (97):
RTTN, KCTD1, UTP18, NFATC2IP, MAFG, SMAD4, COL6A3, TRPT1, PRKAR1B, PHGDH, COQ3, MLH1, RCL1, GGA1, RBBP5, RBM26, TGS1, HERC5, ZNF592, TIA1, TMEM40, WDR70, CFDP1, TMA16, USP13,
ELAC2, MED18, MFN2, CCDC59, PPP6C, PDK1, PGM2, AAAS, FAM20B, RBM22, RAPGEF2, TMEM87A, NCDN, SERF2, ECHDC1, EHMT2, GNL1, CACNA1B, FABP5P11, ARL15, POLR2E, MME, CDH11, SH3BP1, PIH1D1,
LOC100129636, PBRM1, BUD31, ZNF346, AAGAB, COG5, KIF21A, CDC26, DCUN1D5, RNF113A, USP7, ATG5, ZMAT2, BLMH, SPG21, POLA1, AKR1E2, UBA2, UBTF, TBC1D4, HKDC1, VPS33B, PRADC1, MPP7, DNM3,
SHOC2, NTPCR, SLC30A7, MCDR3, NUP85, SLC25A11, IMPA2, NCAPD3, PRPF38A, NEDE, MPG, U2AF2, RRP7A, YRDC, TPD52L1, NUP88, MTMR1, LOC101927523, PREP, ATAD5, AIFM1, CASP8

Set: NCI-H2347
Link: https://cellmodelpassports.sanger.ac.uk/passports/SIDM00726
